# DOT1L

Organism: Homo sapiens
Source: Harmonizome dataset Pathway Commons Protein-Protein Interactions
Set type: interacting protein
Association: protein-protein associations from low-throughput or high-throughput protein-protein interaction data
Measurement: association by data aggregation

DOT1-like histone H3K79 methyltransferase. The protein encoded by this gene is a histone methyltransferase that methylates lysine-79 of histone H3. It is inactive against free core histones, but shows significant histone methyltransferase activity against nucleosomes. [provided by RefSeq, Aug 2011] (NCBI Entrez Gene Database, 84444)

Genes (30):
AFF1, AFF4, ALYREF, BAG6, CTNNB1, DDX21, GNL3, GRWD1, H1-1, H1-10, H1-2, H2AC1, H2BC3, H3-4, H3C15, HNRNPM, HNRNPU, KMT2A, MLLT1, MLLT10, MLLT3, MLLT6, NPM1, SIRT1, SKP1,
STAT1, SYNCRIP, TCF4, TRRAP, YBX3

Link: http://www.ncbi.nlm.nih.gov/gene/84444
